Gene set: MAX::MYC
Species: Homo sapiens
Database: Harmonizome dataset JASPAR Predicted Human Transcription Factor Targets 2025
Link: https://jaspar.elixir.no/matrix/MA0059.2
Set type: transcription factor
Association: target gene-transcription factor associations predicted using known transcription factor binding site motifs
Measurement: association by computational motif search

Genes (1184):
KRTAP4-4, KRTAP4-12, KRTAP2-2, KRTAP4-2, KRTAP4-6, MIPEP, TFDP3, MRI1, KRTAP4-5, H4C15, KRTAP10-5, KRTAP4-1, DNAAF2, KRTAP10-3, FBXW9, CIART, GET4, TSTD1, KRTAP4-3, RGS16, KRTAP4-8, RPUSD4, SIRAL1, SRMS, ILF3,
POTEB3, KRTAP4-11, KRTAP2-3, PGLYRP4, LINC02893, GTPBP6, ASMTL, EEF1AKMT4-ECE2, SLC25A6, KRTAP10-1, PHF10, KRTAP12-4, BEX2, KRTAP1-5, H2AC11, AUP1, HTRA2, OR13J1, MPC1L, ZFP90, NHLRC1, ZFP41, GTF3A, DYM, SLC7A5,
ZZZ3, CHORDC1, UBA1, AMDHD2, OR4F17, TNIP2, CCDC166, GOLGA8B, PUS1, PDZRN3, VPS72, SND1, MRTO4, FAM174C, SLC38A3, RAPSN, FAM162A, KRTAP5-7, FOXP2, POLGARF, RNF14, STMN1, LDB2, SUPV3L1, TRPM5,
KCNQ1, C8G, KRTAP12-1, TIMM22, GEMIN5, KLHL30, HTR1B, LONP1, PTGES2, PTP4A1, KLHDC7B, PCNX4, UBTD1, DGCR6L, NDUFA13, SFTPA2, CUZD1, PPAN-P2RY11, LRRC8D, COPS4, LMNB2, COBL, KRTAP9-4, MTNR1A, OXCT2,
TYMS, TRUB2, WWP1, ZDHHC11, SLC39A13-AS1, CIMAP1A, PNLDC1, GALT, WDR35, UQCR11, SETD6, OBP2B, SAP25, CHTF18, CPLX3, KLK1, TRMO, PNMA6E, FAM25G, PPP1R3B, WEE1, TNFRSF4, CTSF, SLC33A2, ZNF57,
GOLIM4, SUMO2, COASY, PCDHGA8, OR9A4, ADAR, COX6A2, LOC102724652, SLC30A5, MS4A13, PFN3, NOL8, CENPP, PLAAT4, NLE1, KIF17, NIFK, CCDC169-SOHLH2, NKX2-6, FOXRED2, ACTL7B, PGLYRP1, GPS1, STPG1, DUSP7,
YPEL2, CIMAP2, SERPINA2, SNX32, MCAT, LIMK1, TERT, PRELID3A, ENO1, PARVA, NCOA3, CHAD, IL34, AMIGO3, ADPRM, COMMD9, GADD45B, CPA4, LHB, DPEP1, GARIN5B, BCL6, MMP1, MBLAC2, FBXO44,
PYROXD2, ALPL, BCOR, POU3F1, ADAMTS17, SDK2, ARHGEF16, KLF14, ITGB7, CHRNA6, ZSCAN10, POLE3, TPRG1, RMI1, UBAP2, MARK4, YDJC, PEX10, HECA, ATP6V0E2, TMEM229A, COX8C, GNPAT, AK8, PPY,
ZNF710, NXPH2, NPPC, PIP4P1, FSAF1, MZB1, XRCC2, CKMT2, TSR3, GNPTG, ASPSCR1, ACTL9, PRR15, ADNP2, UROD, SPINT4, MED25, CATSPERD, CCDC188, TRIM6-TRIM34, ENOX1, ADGRA1, DDX56, KRTAP4-9, LOC100996750,
EPB41, IMPDH2, PIGM, TRIM27, ANKRD30A, SPNS1, FBXW5, COL20A1, ADAM30, TAGLN2, NALF2, PPP2R3B, CCL3L3, JAKMIP3, JPH2, EMC1, TMEM171, PDZD2, CITED4, TRIM26, SCRT2, SLCO4A1, LAMA4, FAM209B, DVL2,
RAPGEF3, KCNN1, CDHR4, SULF1, XTBD1, ESRP2, FMR1, CCAR1, GPATCH2L, WNT2B, LILRA4, ZNF70, H4C7, FBF1, CHCHD6, MIEN1, ZSCAN2, SRRM5, SPTBN1, DISC1, APLN, RPL22, KRTAP26-1, ANKDD1B, EPHA8,
HEATR5B, FZD9, GPATCH11, ACAD9, MREG, SLC46A2, SPG21, CAB39, TRIM50, GGT6, FKBP6, SLC60A2, CCDC85C, GAREM2, GNS, KCNV1, GNL3, ACHE, ZNF350, TBC1D30, UNC93B1, KRTAP12-2, UGT1A5, ALPP, KRTAP1-3,
APOF, CENPS-CORT, TXNDC12, PLIN4, COG5, FAAP20, POTEF, ZNF341, PLCXD1, OR10G2, TRIP6, UTP4, SMIM29, NAT8, OR2V1, COQ4, KLF6, TSPY10, AOC1, WFDC12, ZNF438, SGSM2, CD99, SGTA, CLUH,
RRP7A, ARSI, RHPN1, SIGMAR1, NTSR2, MAN1B1, FGF6, KLC3, LRIG3, NFRKB, PTPRS, GTF2A1, ANKRD62, CENPM, TDRD1, STK17A, SMIM45, METRNL, MYBBP1A, CD36, TGFB2, MNT, SCAND1, ACOD1, PTPMT1,
USP14, HTATIP2, PCP2, CORO7-PAM16, ACCSL, HTR4, NPTX2, CLXN, PUSL1, ERCC6, FJX1, ZNRF3, ZNF813, OR6B2, HSPBAP1, POLRMT, SEPSECS, OSGEP, CDIP1, PRTN3, NUP88, PSTPIP1, RAI14, MAT1A, ATIC,
PYGL, PFDN5, HEATR6, QTRT1, CBLN1, RNF186, LAMTOR4, TMEM265, TULP4, DHX34, EPS8L2, SHC3, TASOR2, KLRG2, ALPK3, FNIP1, MMP21, SOX8, DDX18, HNF1A, RAB5IF, MYOCOS, SLC8A1, RBM15B, EMC9,
PLP1, LEFTY2, CYP4F3, CFDP1, HELT, KRI1, NPHS2, ESRP1, NHS, GALP, CYP26A1, TMEM219, MICAL1, RELCH, DRC11L, EFCAB10, NTN3, PAFAH1B3, CD81, FBXW8, ASB16, INTU, RAET1G, YARS2, ZNF600,
VCF2, XRCC4, PCDHGA5, POM121L12, RORC, SUGP2, RAB26, NME9, ENOPH1, RENBP, GAGE2E, TLE3, TAMM41, LYZ, KLHL9, CCDC169, ZAP70, PDHX, SLC6A15, SCFD2, CH25H, SMG1, MYNN, FARSB, MMP28,
MYCT1, TNFRSF6B, PLEKHG3, PIGW, TMEM232, CCDC125, FAM131C, LAMTOR1, MRPS31, DLEU7, EMSY, TOMT, TDG, RAN, PCDH10, UGT8, MUC20, PYDC1, MRPL3, C1QL1, GNPDA1, MAP6D1, SPATA20, CHLSN, TMEM185B,
AFF2, IFFO1, HOXD9, SIPA1L3, SNN, SH2D3C, PHYHD1, IFT38, EXOC3, BCR, IRAK4, PUS7L, SLC5A8, PTPRA, TIMM10, PNPLA5, SCAMP3, ARMH4, LNC-LBCS, KRTAP1-4, HMBS, MRPS26, PTBP2, TCF15, RASSF1,
NPIPA2, TNS4, PER3, UBE2V1, FABP6, NAPSA, OR10AD1, MIB2, RNF113B, HTR3C, ARMC2, ANAPC7, TCAP, LHX9, UBXN10, EFHD1, SLC27A2, USP32, ANK2, DHX35, MINK1, SPRR1A, UCKL1, NRN1, MRPL33,
METTL1, CXCL10, CFP, EDN2, SLC13A3, TMEM132E, LRRC47, ADAMTS13, SLC39A11, PRKAA2, WDR90, OR52B4, LITAF, SLC22A16, SLC25A12, SAA2, METAP1D, ASPNAT, ZNF529, PLPP3, RAB27A, CRISPLD2, NIT1, CD5L, CHID1,
CCL20, MUC5AC, NAT10, FAM114A2, SET, ZBTB32, PFDN2, MOGAT3, MFAP3, CRB2, PIGB, NAA35, PIGBOS1, TSPAN5, EDARADD, TBCE, ST6GALNAC3, FDX2, SPATA31H1, EXD1, KRTAP10-6, SCNN1A, TRAK1, EPCAM, RAB40C,
FBXO32, FAM78B, POTEJ, EIF3H, PRDX3, KDM5D, TDRD9, SLC23A1, CEP295NL, GSX1, NEK1, MPST, TIMM23, KLF16, E2F6, ITFG2, TIMM23B, NEURL2, PPP4R3B, MINDY4, ELAPOR2, TSPAN15, APEH, KIF6, EDNRA,
NEK9, NDUFA11, PRKG1, GPER1, INPP5D, NXF1, ANKRD44, LGR6, DNER, GNAI1, REXO4, SMCHD1, IFRD2, FASTKD3, DUSP2, AVPR1A, RIOX2, COPS9, MPHOSPH9, RGS6, AGAP3, RFNG, CAMTA2, HOXD3, LCN8,
ACSM1, MIS12, DERL1, MYL9, ATP8B4, YKT6, GFRA4, TRIP4, PDE6D, HLF, PYCR1, FAM171A1, PLCB2, OBP2A, CABYR, TBC1D31, KCNQ4, PCLAF, HACL2, BACC1, SLC38A2, SMIM10, CIPC, LAIR1, AVPI1,
KRTAP5-10, TRIM29, TRIM25, LCE2B, XPOT, TPM1, TNFSF11, PKP2, OR4F15, NYAP1, RRAGB, MTMR9, MRPL34, THOC1, PTS, NPIPB8, ASIC4, NEURL4, RIC3, PCARE, PLD6, ARL13B, KCNN3, CMC2, MGST3,
ADAM29, AXIN1, METTL13, EN2, SLC10A2, OR10Q1, APOA4, APOA2, NRAS, TEX13A, ALG1L2, DDX47, CLDN3, ST3GAL6, ARMCX5-GPRASP2, FTHL17, CFAP251, SEPTIN8, ADRA2B, SYT5, CNRIP1, SCNN1D, CNGB3, GTF3C4, KLHL2,
FYCO1, CYP19A1, SLC7A6OS, AP4M1, ETF1, HRAS, IFT122, BRS3, SCO2, PRMT7, IRF5, SLC2A8, PUM3, NCAPH2, TEKT2, RPL8, DCAF12L1, FUNDC2, SLCO5A1, SQLE, MAGOHB, SUMF1, GLIS2, RPS6KA4, KAT5,
RALGAPA2, ASPH, TLX2, EIF5B, HADHB, PDZD8, NKRF, TOP1MT, RAB11FIP1, HEMK1, CREBZF, KRT86, XAGE1A, STPG3, CIMAP1B, CNBP, PLEKHN1, DRD4, PEBP4, CYP4F22, HSPA14, RGS14, ERICH4, LLGL1, LPAR2,
NFXL1, NLRP3, ANKRD42, LIMD1, PHEX, UBA7, KAT8, PNISR, CDNF, HTR5A, MAP3K7CL, SDHAF4, KLHL33, SUPT3H, PILRA, SFT2D3, PPP1R17, PLPP6, MSANTD7, FHOD1, MRGPRD, OR8B3, TCERG1, SPANXA2, PLLP,
GTF3C6, METRN, B4GALT3, ZKSCAN1, IER5L, FZD5, CSF3R, PIK3C2A, MAP4K5, CMSS1, PRAMEF8, TMEM89, STC2, CPB1, UGT1A4, WDR89, MLLT10, GOLGA7, CCDC116, KHDRBS1, PXDNL, MAP1LC3B, NUCB2, LAMA5, SLC1A5,
UCMA, ZC3H7B, FAM236C, DAG1, ALG1, KRTAP3-3, ISYNA1, HOXA4, PAGE5, UBE2R2, CDY1, MTO1, ADIRF, KRTAP9-6, ZNF565, UBASH3B, RXRA, HINFP, TMEM243, CDY2A, FA2H, FAM90A26, IZUMO2, GKN1, DVL1,
SLC41A1, SH3BP2, ACER3, CGAS, CRYBG2, SEPTIN11, SEPTIN6, TEX26, RMND1, CHI3L2, MYADM, ULK3, NUP93, PRPF3, TRIM28, GALNT18, KCNH8, DCAF17, KLHL22, SLIT3, CAND2, SPHK2, LGALS3, ESPN, COA7,
FLII, GCSH, MCM7, PNMA5, GPR151, N4BP2, MTDH, KDELR2, LBHD1, BRCC3, CLDN6, RPL18, UBXN6, GPHN, ANO9, PYCR3, CIAO3, H2BC13, DCPH1, ERGIC2, CHMP4B, SMARCC1, RRM1, WDR6, MFHAS1,
TTLL12, MECR, GLT6D1, HMBOX1, AMELY, MACC1, INTS9, TCEAL1, SLC37A4, PLEKHB2, TIAM1, PPP1R1B, USP21, CD44, PSME3, PSME1, TNPO2, PROM1, LY6E, TRNAU1AP, RHCE, ADPRHL1, ATP23, OR8U3, SCYGR6,
UBE2Q2, OR2T34, CSNK1G1, POTEM, CD55, DNAH17, NUP160, GNA13, CMTM3, DDX4, POTEH, ETS2, TRPM7, SYNRG, KCTD5, RHOV, GRM2, RAVER1, BORA, TRIM47, MTHFR, EIF4G1, VAMP4, CRCT1, MZT1,
HOMER2, LRRC8B, SPOCK1, SIX1, GMEB2, CKM, RABEP2, OR6K3, F8, MIX23, HAPSTR1, SLC35H1, SYT3, ADCY10, OR14J1, CNKSR3, ATP6V0A2, TGM4, KRTAP9-3, IDH3B, TPCN2, NEB, CRIP2, GOSR2, SIRT1,
SLC16A3, SERPINA10, DUXA, MAS1L, NXPE3, ATP12A, SPDYC, KIFAP3, HS2ST1, ZNF525, SELENOF, DNAAF11, USP17L3, CKMT1A, CKMT1B, RPRML, CYP4X1, ZNF841, CKS2, GCH1, TADA2B, GAL3ST3, SPTBN4, USP17L2, USP17L8,
TMEM86A, AGBL5, POLR1D, PLA2G15, RTP4, DDX23, FAM184B, FAM86B2, FAM86B1, MED15, CD164, DDB1, OR51G1, ENAH, HLX, GJA4, ZNF432, ERVFRD-1, HID1, FGFBP3, MS4A5, SEPHS2, ADRB3, CEP170B, FKBP14,
WNT10A, KRTAP3-2, TXN2, COMT, SLC24A4, TRPM1, ADAM21, CBR3, RRP1B, NCOR2, SYNJ2BP, SPESP1, BICC1, PPARD, EDA, SYNJ2BP-COX16, IRF7, TEK, PDF, ARC, ADCY2, SIPA1, CEP128, P2RX3, RGCC,
GOLT1B, AZIN2, TLDC2, MS4A15, IER3, CELA3B, NAB2, ZCWPW2, PRB2, TMEM235, STK24, GCA, GASK1B, SLC66A1, DYNLT4, GSTT4, GLIPR2, ALG6, GCGR, HSD11B1, RNF126, NTSR1, CANX, TIMM50, KRTAP9-8,
NUDT17, ORAI1, UCN3, RWDD4, WSCD2, HMCN2, CARM1, ARMC9, TREX2, IGSF22, PLEKHA8, RCAN2, NIPSNAP2, DUS4L-BCAP29, H2AB2, DDA1, RNF207, TSR1, CALHM1, CRYBB3, OR2M7, KRTAP9-9, IL17F, MAST2, TNFSF13,
DDIT4L, CD96, RGS9BP, RANBP1, PARVB, GATD1, FNDC10, CAMKK2, GADD45A, ILDR2, MRAS, SPINK9, MTFR2, TBPL2, CPZ, EIF4E2, MAEL, HNRNPH2, FIBCD1, TCAIM, FSCN2, TMEM100, NME2, TSSK6, POLR2I,
PCCB, KHDC1L, MTM1, RGS2, IL22, EIF3B, CXCL2, SNX8, ZNF667, PPM1D, ARL8A, LY6K, SOHLH1, DNAAF4, H3C7, AAGAB, KRTAP1-1, SPATA17, DAZ2, DAZ4, BOLL, GABPB1, SCLT1, FXYD1, BTBD16,
ZNF569, RHEB, PGGT1B, KCNIP1, TRIM74, COA4, SPECC1L, CROT, PAAF1, DPP3, TAF11L11, BICDL1, RPSA2, FANCC, CHST12, POLR3A, XYLB, HMGCLL1, GGT5, TVP23A, GCN1, SLC71A1, ABHD14A-ACY1, KIAA2013, CDC25B,
MCRS1, DNAJC9, CENPB, PRPF40B, ADGRG5, HYPK, OPN1MW3, IPO4, MPDU1, PTDSS2, TDRD12, CST5, GNAT2, SLC1A7, ZNHIT2, MDN1, IP6K3, MAFA, SLC31A2, AMDHD1, KIF2A, FTCDNL1, CCM2, RBMY1D, TMEM263,
TIPE1, DHDDS, ZNF317, GTSF1L, OXER1, SGMS1, LONRF3, CARTPT, CTRL
